# snRNA export from nucleus

Organism: Caenorhabditis elegans
Source: Gene Ontology annotations
Aspect: biological process
Evidence codes: IBA biological aspect of ancestor; IEA electronic annotation

The directed movement of snRNA from the nucleus to the cytoplasm.

Genes annotated directly (1):
- Y71H2B.2 (Phosphorylated adapter RNA export protein): involved in, IEA; IBA

Identifier: GO:0006408
Synonyms: snRNA export from cell nucleus; snRNA export out of nucleus; snRNA transport from nucleus to cytoplasm; snRNA-nucleus export
Parent terms: is a RNA export from nucleus; is a snRNA transport
